# nonepidermolytic palmoplantar keratoderma

Organism: Mus musculus
Source: Rat Genome Database disease ontology annotations
Evidence codes: IAGP association of genotype and phenotype; ISO sequence orthology

A palmoplantar keratosis characterized by a well-demarcated, symmetric keratoderma located in palms and located in soles.

Genes annotated directly (2):
- Krt1 (keratin 1): ISO from CTD; ISO from ClinVar PMID:19470048
- Krt16 (keratin 16): IAGP from MouseDO

Further genes annotated to more specific terms (8):
- Jup (junction plakoglobin)
- Snrnp48 (small nuclear ribonucleoprotein 48 (U11/U12))
- Trpv3 (transient receptor potential cation channel, subfamily V, member 3)
- Dsp (desmoplakin)
- Aqp5 (aquaporin 5)
- Serpinb7 (serine (or cysteine) peptidase inhibitor, clade B, member 7)
- Kank2 (KN motif and ankyrin repeat domains 2)
- Tuft1 (tuftelin 1)

Identifier: DOID:0050428
Synonyms: NEPPK; NONEPIDERMOLYTIC PALMOPLANTAR HYPERKERATOSIS; PPKNE; Thost-Unna Syndrome; Unna-Thost Syndrome
Parent terms: is a palmoplantar keratosis
Child terms with annotated genes: KRT1-related nonepidermolytic palmoplantar keratoderma (1); palmoplantar keratoderma and woolly hair (4); Nagashima-type palmoplantar keratosis (1); Naxos disease (3); Bothnian type palmoplantar keratoderma (1); focal nonepidermolytic palmoplantar keratoderma (2)
